GO term: leading edge of lamellipodium
Species: Homo sapiens
Database: Gene Ontology annotations
Description: That part of the lamellipodium which represents the distal part of the structure.
Identifier: GO:0061851
Parent terms: is a cell leading edge; part of lamellipodium
Aspect: cellular component
Evidence codes: IDA direct assay

Genes annotated directly (3):
- PHPT1 (phosphohistidine phosphatase 1): located in, IDA PMID:27924678
- DUSP22 (dual specificity phosphatase 22): located in, IDA PMID:20018849
- PDPN (podoplanin): located in, IDA PMID:17046996
